Organism: Caenorhabditis elegans
Source: Gene Ontology annotations
Aspect: biological process
Evidence codes: IMP mutant phenotype; NAS non-traceable author statement

Genes annotated directly (4):
- gpr-1 (G-protein regulator 1): involved in, NAS PMID:12730122
- gpr-2 (G-protein regulator 2): involved in, NAS PMID:12730122
- lin-5 (Spindle apparatus protein lin-5): involved in, NAS PMID:12730122; IMP PMID:25833711
- tac-1 (Transforming acid coiled-coil-containing protein 1): involved in, IMP PMID:12956950

Complexes and other annotated entities (1):
- gpr-1-gpr-2-lin-5 complex: involved in, NAS PMID:12730122

Further genes annotated to more specific terms (9):
- air-2 (Aurora/IPL1-related protein kinase 2)
- bir-1 (Chromosomal passenger complex protein bir-1)
- bmk-1 (Kinesin-like protein)
- cdc-14 (Tyrosine-protein phosphatase cdc-14)
- cls-2 (Protein CLASP-2;TOG domain-containing protein)
- csc-1 (Chromosome segregation and cytokinesis defective protein 1)
- cyk-4 (Rac GTPase-activating protein 1)
- spd-1 (Protein regulator of cytokinesis 1)
- zen-4 (Kinesin-like protein)

GO term: mitotic spindle elongation
The cell cycle process in which the distance is lengthened between poles of the mitotic spindle. Mitotic spindle elongation begins during mitotic prophase and ends during mitotic anaphase B.
Identifier: GO:0000022
Synonyms: spindle elongation during mitosis
Parent terms: is a spindle elongation; is a mitotic cell cycle process; part of mitotic sister chromatid segregation; part of mitotic spindle organization
Child terms with annotated genes: mitotic spindle midzone assembly (8); mitotic spindle formation (spindle phase one) (1)
